NR2F2-AS1 (NR2F2 antisense RNA 1)
Homo sapiens, LncTarD

Positively regulated targets (3):
- BMI1 (BMI1 proto-oncogene, polycomb ring finger): Non-small cell lung cancer, ceRNA(miR-320b), cell proliferation(+);cell invasion(+);apoptosis process(-); PMID 30592135
- PLEKHO2 (pleckstrin homology domain containing O2): Colorectal cancer, ceRNA(miR-106b), cell invasion(+);cell migration(+); PMID 34070923
- RAC1 (Rac family small GTPase 1): Clear cell renal cell carcinoma, cell stemness(+); PMID 32109138

Negatively regulated targets (1):
- MIR494 (microRNA 494): Oral squamous cell carcinoma, DNA methylation, cell proliferation(+); PMID 34896865
